Organism: Schizosaccharomyces pombe
Source: PomBase single-locus phenotype annotations

Genes whose perturbation gives this phenotype (7):
- alp4 (gamma tubulin complex GCP2 subunit Alp4): alp4-1891 (unknown, Not assayed or wild type, microscopy) PMID:11952833
- byr4 (two-component GAP Byr4): byr4+ (wild_type, Knockdown, microscopy) PMID:10799520
- cdc16 (two-component GAP Cdc16): cdc16-116 (amino_acid_mutation, Not assayed or wild type, microscopy) PMID:10775265
- clp1 (Cdc14 family protein phosphatase Clp1): clp1delta (deletion, microscopy) PMID:15265986
- csc1 (FHA domain-containing protein): csc1-R31A (amino_acid_mutation, Not assayed or wild type, microscopy) PMID:38865179
- etd1 (Spg1-binding protein Etd1): etd1delta (deletion, cell growth assay) PMID:19736319
- ppa3 (protein phosphatase type 2A): ppa3-D82N (amino_acid_mutation, Not assayed or wild type, microscopy) PMID:38865179

Further genes annotated to more specific terms (10):
spg1, paa1, csc2, sid1, sid2, plo1, par1, dma1, csc4, csc3

Phenotype: decreased asymmetric protein localization, with protein localized to both mitotic spindle pole bodies
A cell phenotype observed in the vegetative growth phase of the life cycle in which the preferential localization of a protein to either the old or new spindle pole body is decreased.
Identifier: FYPO:0001875
Synonyms: decreased asymmetric protein localisation to old or new mitotic spindle pole body; decreased asymmetric protein localization to old or new mitotic SPB; decreased asymmetric protein localization to old or new mitotic spindle pole body; decreased asymmetric protein localization to old or new mitotic spindle pole body during vegetative growth; decreased occurrence of normally asymmetric protein localization to old or new mitotic spindle pole body; reduced asymmetric protein localization to old or new mitotic spindle pole body
Parent terms: is a abnormal asymmetric protein localization, with protein localized to both mitotic spindle pole bodies
Child terms with annotated genes: decreased asymmetric protein localization, with protein localized to both mitotic spindle pole bodies during anaphase (15)
